# retinal disease

Organism: Homo sapiens
Source: Harmonizome dataset DISEASES Curated Gene-Disease Association Evidence Scores
Set type: disease
Association: gene-disease associations by integrating evidence from manual literature curation
Measurement: association by literature curation

An eye disease that is located_in the retina. (Human Disease Ontology, DOID_5679)

Genes (147):
ABCA4 ABHD12 ADAM9 ADGRV1 AIPL1 ALMS1 APOE ARL6 ASB10 ASPM BEST1 C1QTNF5 C2 C3 C9 CA4 CABP4 CACNA1F CDH23 CDHR1 CEP290 CERKL CETP CFAP418 CFB
CFH CFHR2 CFHR4 CFHR5 CFI CHM CIB2 CLRN1 CNGA1 CNGA3 CNGB1 CNGB3 CNNM4 CRB1 CRX CST3 CX3CR1 CYP1B1 DHDDS ELOVL4 ERCC6 EYS F13B FAM161A FBLN5
FLVCR1 FSCN2 FZD4 GDF6 GNAT1 GPR179 GRK1 GRM6 GUCA1B GUCY2D HARS1 HMCN1 HTRA1 IDH3B IMPDH1 IMPG2 KCNJ13 KCNV2 KLHL7 LCA5 LIPC LOXL1 LRAT LRIT3 LRP5
LTBP2 MAK MAP2 MERTK MFRP MYO7A MYOC NDP NEK2 NMNAT1 NR2E3 NRL NTF4 NYX OPTN PCARE PCDH15 PCYT1A PDE6A PDE6B PDE6G PDZD7 PEX7 PHYH PITPNM3
PRCD PROM1 PRPF3 PRPF31 PRPF6 PRPF8 PRPH2 RAB28 RAX2 RB1 RBP3 RD3 RDH12 RGR RHO RIMS1 RLBP1 ROM1 RP1 RP2 RP9 RPE65 RPGR RPGRIP1 SAG
SDCCAG8 SEMA4A SLC24A1 SLC4A4 SLC7A14 SNRNP200 SPATA7 TBK1 TIMP3 TLR4 TOPORS TRPM1 TTC8 TTLL5 TULP1 UNC119 USH1C USH1G USH2A WDR19 WDR36 ZNF513
